# regulation of Golgi to plasma membrane protein transport (GO:0042996)

Organism: Mus musculus
Source: miEAA, GO Annotations indirect mature

microRNAs (9):
mmu-miR-1192, mmu-miR-124-3p, mmu-miR-297a-5p, mmu-miR-3078-5p, mmu-miR-425-5p, mmu-miR-495-3p, mmu-miR-541-5p, mmu-miR-742-3p, mmu-miR-758-3p
